urogenital system (part 1 of 2)
Homo sapiens, TISSUES (Jensen lab), knowledge channel; confidence from 1 to 5

The urinary system and genital system considered together.

Identifier: BTO:0003091
Parent terms: part of whole body
Child terms with annotated genes: reproductive system (8277); urinary system (1555)
Aspect: BrendaTissueOBO

Genes annotated directly: confidence 4, UniProtKB-RC (9100):
RAB10 ANAPC13 KAT7 GNG12 TNFAIP3 STON1 SLC35D1 OR4K1 B4E0Y9_HUMAN OR10J1 LHCGR CDH2 MAP1LC3B FAM170A CYB5R1 USP18 NEK8 AR NUB1 GNMT RPS15 MADCAM1 WDR70 CHST9 TK1
IFI44L TMEM139 ATP6V0E2 DGKQ SDAD1 PPP6R3 POFUT3 ARL4C CCDC92 TNFRSF6B OR1K1 HAO2 ABHD17C PRMT2 GAS2 CTHRC1 UCK1 EPC2 ARMCX4 NFATC4 PLSCR3 TACO1 DDX11 RBM14-RBM4 GUCY2C
CTCF CREG1 APRG1 SLC27A1 RPL17 EYA1 USP19 SSX3 SUPT3H TRMT6 PDLIM1 USP15 IMP3 PHLDB1 BDH2 TTLL1 TFPI2 NSL1 FBXO8 GATAD2A TIMP1 FAHD2B ART5 CORO1B SIK1
OTUD6A ABI1 TMEM42 RPL32 RADIL NFIL3 GATAD1 CNTROB APOBEC3D CRTAP CAST PCNP RGS9 ZNF44 PI4K2B SLC16A4 FZD2 PRAP1 MPV17L GLYAT KCNJ10 SLC23A3 RETREG2 PLEKHH3 SNX5
BAIAP2L1 PREB PRSS58 INTS1 NR2F6 TFRC PRPH CMBL HNRNPLL BRD4 AL117481 GHRL F2RL1 FBXO21 CCKBR SIRT5 ASB2 CHD8 TEX10 ATP2A2 PRSS8 PPM1G AKAP4 C10orf90 CASS4
RNF181 NTHL1 HHIPL2 RNF214 ZNF652 INPP5F MFN2 TSHZ1 KLHL42 ANKRD13C ADK RAG1 CUL3 OSGEPL1 RRP1B PBX4 ATP1A4 CALCRL CLC FAM89B ITGAV GPR17 TRPC6 CHTF8 SUPT7L
FICD PDGFD METTL15 PPP4R3A GLUD1 TMOD1 DEFB129 SIRT4 HMGB1 FBN1 PCDHB11 STK3 TTPA DMTN CLN8 NLE1 TMEM207 RPL14 SNRNP40 RAB23 SPINK6 ACADSB PAPPA TMPRSS12 TAF11
ACER3 TMBIM6 CYP2U1 HS3ST1 MBNL1 MSMO1 CGA MARCHF10 SQSTM1 DGKE OPRD1 ASF1B SUDS3 PTER HCFC2 ZNF608 DKC1 NAGLU GJB1 FASTKD3 RNF144B TSPAN13 EIF2S1 TGOLN2 JMJD6
SMTN PACS1 RARS2 SDC2 LMNA INO80E FADD VSIG4 ANKRD34A IL1R2 MNAT1 RPA3 CTAGE8 BCAR3 ZNF266 ARHGAP12 BTG4 WWC2 SLC30A4 HEXD DPP3 COQ8B UGT1A9 DHTKD1 PCMT1
AP3S1 ZNF358 NUP214 PKD1L2 GALNT11 XYLB PELO RNF32 TMEM127 ZNF565 PAXIP1 AKT1S1 SLC19A2 POLDIP3 SP100 NSMCE3 SUN3 EDRF1 LILRB4 ALDOC REP15 TCAP ERFE PIM1 SEPTIN4
EPM2A COPZ1 RPS6KB1 MRPS30 NASP CALHM4 H3C4 BIRC5 PLEKHA7 RND3 HUS1 SAXO4 IZUMO2 DKK2 SMAD6 TRIM9 AKTIP RIDA FAAH2 VWA5B1 ATP2C2 VEGFC SLC22A5 CDC25B DLX4
S1PR5 LACTB WFDC11 CYP4V2 ICE1 QTMAN DHX57 GBE1 PIK3R2 PTH1R RHEBL1 HERPUD2 PAEP ENDOV SPANXD PTP4A2 NPEPL1 SMOC2 DDHD1 KLK10 RAB6A PEBP1 TPRX1 ARV1 ZNF398
LGR5 DENND2C SLC26A2 UBR7 TRIM14 DDX55 EIF3M GH2 MAN2B1 APPBP2 UBE2V2 ZNRF2 SCAF4 ESCO1 PRRG1 UNKL MAMDC2 DEFB4A IFFO1 MAMLD1 DDX28 TBCCD1 GCLC DNAJB13 VIM
HADHA GRB14 TPST2 PLEKHG3 CRYBA2 DLG4 GIMAP6 KCNMA1 LMBRD2 VCAM1 ZNF223 ZNF524 GSDME ABLIM1 DNAJC15 FNDC3A TMOD3 MMP21 SLC25A30 WDR74 MID1 TRMU LRRC57 MTERF4 LSMEM1
METTL23 UFC1 HDAC2 USP32 KCNJ13 GRWD1 CUL9 KIAA0319L GARIN4 RAB5A UBE2Q1 NUDT14 RAD52 ABHD2 STK11 PCDHB7 LIMS4 TMC5 CLTC GSC MFSD2B SAXO6 H3C2 FHL2 STRA13
DNAJC8 LRRTM3 ELOA2 ATG5 HECTD1 ARFRP1 PTMA LRRN1 COX7A2L ATAD1 ANAPC7 PSMA2 SYNE2 MRPL52 STX5 KRTCAP2 ELOA UBOX5 TEKT2 IFT88 RNF114 GLYR1 ZGRF1 KLF5 SAR1B
DCTPP1 COX17 PARD6G DZANK1 ANKAR RPS11 LAMC3 RAB42 PMFBP1 STK17B CDCA5 PALLD GALNT14 LBH RPL31 HSH2D H4C2 BUB1 DNAJB1 FRS2 ALG5 DAZ3 BSND COCH EFHB
RTCB CABYR PGA4 ACE PPP1R36 NBEAL2 LOXL4 BECN1 ATP6V0B SHARPIN IFT38 ARSD STK33 RNASE11 DUSP1 NXT2 BCLAF1 KLRC1 KIF9 TMEM109 KANSL1L C2orf15 VANGL1 ELOVL1 TSR3
KLK13 CSRNP1 NOL9 INTS2 ZNF682 HEMK1 BICDL1 KCTD21 SEC16A BACH1 PLAC9 TMEM176B PCDHB8 PMM2 SYTL4 LIPG CCN5 MNT CEP295 ZNF843 EIF5A FBXO3 GPS2 ZNF596 MEAF6
NUCKS1 CPAMD8 CNST TMEM231 DAZAP2 P2RX2 PPP2R1A FGF22 APBB2 CIB1 COX6B1 FNTB RASL12 MMS22L TPCN1 TRIM16 STKLD1 SHC4 EZH2 NLRC5 GNA12 KRT10 ZNF544 FRZB REEP6
PDXP ZNF408 PSG11 CXXC5 RRP1 ARHGAP11B OLIG3 ITGB1 FYN LETM1 PLEK2 PIF1 GMPPA AQR E7EVK2_HUMAN AQP6 ABHD10 CD46 CSNK1G2 CDC14A LMAN1 HSFY2 MIP CRY1 SUPT16H
SLC30A8 MASP1 NECTIN4 FOXR2 IKBKG SH3KBP1 PDE8A SH3RF2 RALGPS2 PCDHB14 GNB2 FGF2 TRIM43 MED15 SLC9A3 ACAA1 FAM114A2 CDY2B MFSD1 SLC35E1 ARL5A OVGP1 NUDT8 ZNRD2 AMOTL1
MCM6 UQCC3 ITCH MYOM3 PPM1N PPP2R5D CARS1 ZNF350 MITF TTC21A SMAD3 CRYZL1 RPE ZNF473 C2CD3 LIN9 RXFP4 FOXN2 SCNN1A TARM1 GLUL ATOX1 NECAP2 BSPH1 SREK1
RAB37 FRMPD1 PDGFC DCP1B OR5H1 CEP76 JMJD1C ATP5F1C IHH PPP4C DDB1 CCN4 PRKCI WBP4 MLLT10 HOXB6 TENM4 DLEC1 ACTR8 CLPB QSOX2 GORASP1 PCK1 ERLEC1 EMILIN2
PSG9 RPS17 ZNF841 MIA MOCS2 FAM186B UGP2 EDARADD FGL1 SHISAL2A ITPRIP PDE1B KPNA5 GDF15 ENKD1 NANOS1 H1-7 IDI1 ADGRF2P OR10A3 MEX3B UEVLD ITGB5 MPHOSPH6 DERL3
RNF20 MRGBP TCP10L3 GPR157 VIRMA CANX GLRX GOLT1B FEM1B PLCXD3 SNAP47 TLE5 RHBDF1 PRKAR1B ST3GAL4 PFN4 ARHGAP36 ZFP36L1 NUS1 PYROXD1 BRINP1 FAM193B ZSCAN16 GPN2 LIPJ
NMBR PKD2 DECR2 GPD1L CUZD1 FBXO24 RGL4 TXNDC11 UBL4B HARS2 NECAB3 PTGER1 KLRK1 LZIC AKT3 TMEM38B TSNAX NUFIP2 WNT10A UBE2L3 PPP2CB PSG8 RPAP1 EIF3A DEPDC1
CDCA2 ZDHHC5 OR2M4 WDR62 NACA2 CCDC70 PARG ASXL1 PRDM4 GABRB3 ADCY10 FOLR1 GBP3 CASP9 ZNF25 CHPT1 NEK11 MIER3 TERB1 MOV10L1 MISO1 ZFAT ZNF518B ARMC12 YQ013_HUMAN
POLR3K FTHL17 PAPOLB ZNF177 PSMA5 CNNM3 ZNF148 JPT1 DEFB106B NSMCE2 MACROD2 SCAF11 FNBP4 GGA2 PIH1D1 SLC35F2 SNX24 GPCPD1 NUDT22 KIDINS220 CLEC1B NOAZFP STARD10 METTL5 CYSLTR2
FCGR3B EVL ANKRD17 ENO2 GLRX3 C1QTNF6 ZRANB3 ACTRT2 SHKBP1 ATP13A3 PTPRR ST13 NOX4 ACTL9 TMIGD2 GUCY1A1 ETFDH PLEC CTNNBL1 MYO18B MCM8 SPP1 H7BYR5_HUMAN SPAM1 TLR9
INSL3 FAM220A RBBP4 PCGF5 TRIM36 FANCG NCK1 ZNF114 MME TTI2 CHMP4A GALM SERTAD1 MDH1 TNFAIP2 ZNF692 HHEX WT1 CSTF2T RNF138 ANAPC1 THAP8 ATOSB SMYD2 AFF3
USP40 PSTPIP2 PSG5 ZNF875 PDHA2 CCDC6 RPL26 BCL2L13 RMND1 NDUFAF3 SH3BP1 EPS8 LRRC8C SLC39A4 ANKRD37 TTL PARS2 ELOVL5 PPP1R42 ANKRA2 KIF3C AHI1 ZFP69 TECR PDPR
LAMTOR5 MOSPD1 RASA1 POLM PRMT1 CEP95 SIN3A PDCD10 RPL22L1 KRT17 CDIP1 AKR1A1 GARNL3 PPARG HSDL2 SPPL2C HNRNPF ATXN2L TUBGCP3 OSCP1 CDC25C A2M MVD CABLES1 PARD6A
DHRS12 CYB561A3 BIRC2 EFNB1 REV3L HIF1A ANKMY1 TMEM39B CDON POU1F1 AKAP5 TLCD5 BAIAP2 BIRC8 RRAS NOTCH4 VARS2 GNLY PRPF4 GPRIN1 TSSK4 RPLP1 TRIB1 KRTAP3-2 ACTR1A
PROS1 PPHLN1 LRIF1 FNDC4 NR2C1 SLC22A6 LGALS1 SUPT6H PAK1IP1 RGS4 TSPAN31 AHNAK2 TLR6 RGS19 PGA3 FNDC11 TENT4B LINC02912 CENPM RC3H2 CLGN SPOUT1 TOP1MT SSBP2 MCOLN2
FAM50B PHLDA1 NOD2 ERCC6L CSTL1 G2E3 KDELR3 MFSD6L SOCS4 PFKFB4 SRSF5 H2AX ATP6V0A4 TFEB FGF5 GTF2B ZSCAN31 VCAN TEN1 TFF1 CYP27C1 ZFP28 PTGR1 BAG2 CCNYL1
ITM2B CCSER2 TMEM117 RBL1 POPDC2 CARNS1 EIF2S2 RSAD1 PGAP2 L3MBTL3 POTED MYRIP SERPINB13 AKAP8L CDC20 ATP5F1E ROPN1B PRKD2 PDCD6 CCDC88A DYNC1H1 IFI30 CDK5RAP3 ACOT2 SUGP1
GTF2F2 INTS11 ZNF511 COXFA4L3 NCEH1 FBLN2 NCOA1 ZBTB8A AIF1 RRP7A SLC39A9 CLK3 SPACA9 RBPMS2 ANKRD7 RUSF1 ITGA7 SLC16A9 KIF22 RASD1 HSD17B6 SLC13A1 ECE1 MMP15 PARP3
ARF6 ME1 ZBTB44 DNAJB8 HEY1 ARPC4 SH3D19 SNX21 CORO2A ETV5 ING5 OR5K1 RAD51D KIN CLEC2D VAV2 NDUFS8 ELMO2 H2BC5 LTV1 TM2D1 PODNL1 IQCN POT1 HMGXB3
CNNM2 FAM194C CD2BP2 SMIM14 COL6A5 RPS10 RPP14 FKBP1A PCSK5 ZNF530 TAF1D PDP1 OTUD4 SPATA7 TBC1D7 ARMH4 RSPH9 ZNF785 RFX3 HSPBP1 PPM1E EID3 AP1M1 ST6GALNAC2 KRTAP5-9
ADAM28 PEX3 DMC1 TMEM11 THOC2 GGT5 DOCK7 METTL2B DIMT1 NOMO2 AIFM1 SMC5 AKR1B1 CADPS2 SARAF LMLN PIGN PPP1R7 GXYLT1 PPP1R12A KCNK10 NEIL1 PAPPA-AS1 GIMAP5 POU4F2
CDH24 SPTLC1 DBT CD151 RCC2 TEX261 ZNF181 CNN2 ZBTB4 SH2D3A H4C15 APCDD1L MARCHF8 GP1BB UBE3D SPATA31B1P ASB9 SLC22A9 ERG28 SLC25A46 TLR3 TMEM45B BMP8B SUMO2 MAK
SPINT3 RPS7 FPR3 NUBPL JAG1 SAR1A PPP4R2 LYPD6 CDK7 RASA3 IL20 ADAMTS13 FECH NAXD DCK FSCB ACP5 SLX1A ADAMTS6 NAB2 HPS1 SLC7A6OS NUDT11 MOGAT1 CKAP4
DUOXA1 VAMP4 MIF MINDY1 POFUT2 ZFYVE16 SERF2 TSPAN6 NPNT ARHGAP33 TLE4 CATSPER1 ZNF256 VASN RGSL1 LOXHD1 DET1 ATP8B1 PPM1B PSAPL1 DRG1 MBD6 CPSF2 HEXIM2 OOSP2
BMP7 IL18 SNX12 RBM46 CYTH1 TUBB4B PLAGL1 RBM26 TET1 ZNF503 ERCC3 ZNF783 BCOR BRF1 RBMX CERT1 SOX15 NEK1 TPRG1 ZNF454 KIT SMAP1 GOSR1 CHTF18 TMEM63A
KLF15 DCTN2 FAM184A MRPS6 ZNF292 TNRC6A HAUS4 TREX1 EDNRB VDAC2 BIRC7 GDPD5 PIK3R1 SLC22A14 LONP2 EMC8 ASXL2 NUP188 OGA ANAPC5 MTSS1 GALNT10 EDN1 TEAD4 ZC3H7A
LTK CD55 LYSMD3 ZNF490 DAAM1 XPC ZBTB45 DLL4 S100A11 CDK5 EZH1 GEM FAM76B SLC61A1 NAB1 MYO19 STIM2 ZYG11B KIF4A CYRIA DMAP1 TRPC4 BBC3 COMP FERMT2
ZFY TMEM266 BDH1 MCTP1 PAPOLG DMRTA2 BRS3 UBXN11 P2RY11 TVP23C SELENBP1 GGTLC2 PPRC1 YRDC SERPINE1 DDX3X SLC31A1 WNT3A SFSWAP ZC3H18 SLC15A3 TRIM62 USP4 SLC30A7 DPYD
EPM2AIP1 ATG16L1 CNPPD1 ABCB8 UBA1 KIF18A RTN4 ZNF879 COQ8A SLC35F6 LPAR6 CST6 EHD4 INIP RNF213 SETD9 SLC25A24 PIGB CHIA PSG3 DAB2 UPK2 LIPT1 TUBA3D C1orf115
KCTD14 KLHL3 CGAS CCT6B TNFSF13B POTEE DMAC2 SLC27A2 LRRC52 KIF26A NTAQ1 TMEM116 SEC61A2 OR2AT4 DNAI1 TNFRSF10A SLC6A19 YTHDF1 GET4 DHDH EIF4ENIF1 GARIN3 PLD1 UFSP1 CCDC107
TASOR2 NGLY1 TTC7A TMED7 CAND2 KCNJ11 IGSF11 PLS1 OR9K2 EP400 DIO3 ZDHHC13 SLF1 RGS5 IL1RAP EXOSC3 KCNE5 SLC17A3 NUTF2 MSH6 CTNND1 PRPF38A RNF8 TAF10 UNK
ETV3 ZMYM4 DMRTC1 AHDC1 KRT8 RAD9B MS4A14 RMP64 GAL3ST1 LIN28A TOPORS IPO9 KDM4D PLTP TRIM2 RFWD3 DDX49 VEZT FITM2 AURKC RPS20 WDR83OS MEGF11 NCBP1 PTP4A1
DDX3Y RALGDS VIP MLST8 ZC3H13 FHL5 EPPIN MGAT4C CSNK2A2 THOC7 CTAGE4 POLR2H CACTIN TMEM156 ZNF736 MCMDC2 GRK2 MTFR2 L3MBTL1 SLC39A10 SPAG6 ARHGEF7 WBP2 CENPW ERGIC1
HYCC1 GML POGLUT3 HYLS1 TMPRSS2 WDR77 TUT7 APOL5 CYREN NONO WRAP53 MAPK15 CLDN5 E2F5 ZNF696 RASSF8 MRPS21 FAABTP SIRPD ZNF839 EFEMP2 SNAPC1 COPA BHMT PRRC2C
DEFB127 MTPAP ESX1 IFITM3 DNAJB11 ADPRM TECPR1 EFCAB7 POLR1D SH3BGRL2 NUDT1 SPG11 C2orf66 PRKN MID2 PBK ETNPPL MGARP PCGF1 ADRA1D GET1 MICAL2 CYLC1 SRSF7 BNIPL
MORC1 SNX1 RABGEF1 PSG1 TALDO1 TUFT1 FARSA IGFBPL1 SLC10A7 EIF4E RET PLXNA2 MAP1LC3A PITPNA ALPK1 PTAFR SKA3 STAG1 TSEN54 MALL VEPH1 E2F7 FARS2 MED23 BMPR1A
SLC38A9 PRLR OPHN1 NUDC RIPK1 NAIF1 FPR1 SPATA31D1 TACR3 GDAP2 H3BML4_HUMAN SLC49A4 SORT1 ZCWPW1 NFIB ZNF571 PDXDC1 PARP10 MAP3K13 PRSS1 NR1H3 CASK H1-1 SSBP1 NEK6
C2orf42 HPS5 PLSCR1 PHLDB3 ASNSD1 TOM1L1 AP1M2 EMC6 NRP1 SFRP4 PAFAH1B3 NPHP4 CCNK TYRO3 RAB33B FDFT1 POU5F1B FOXD4L1 KIF1C EFCAB6 TIA1 RPS27 DNPEP TSPYL4 KRT6A
UTP11 ZFP42 CTSL EDEM1 ZNF26 NUDT15 RCC1 RAI14 KAZN POMGNT2 ENY2 TMEM115 BBS9 TNFRSF25 KNSTRN NR1D1 IHO1 SDHC ERCC1 ST7L ESM1 NEK4 SLCO3A1 RPL41 WWC1
GOT1 RAVER1 TMEM209 UBC DDX60 UMODL1 H2BC12 STOX1 DDX4 TAC1 MS4A8 ZNF512B GRINA SLC39A2 PATJ ASB5 NNAT TGS1 KCNE4 TIMM8A ADI1 GPR82 ADAM21 CREB3L4 SLC10A1
CIB4 WHRN SEC23IP TMEM51 UQCC4 ATP11B TGFA ACOX3 NES H2BC8 SPACA3 COA3 PDE5A TADA2A FCGR3A UBR4 THEM6 RNF44 MT-ND4L DHH MUC19 CST3 NIBAN2 GTF3C4 SMG6
CKAP2 HS1BP3 EXT2 LIN7C FRMD1 ALDH7A1 LYRM2 INPP4B GRPEL2 MRC1 JARID2 DMRT1 OTUD6B ECE2 ZNF385D MTCL1 HTR2B SAP30BP SLC29A4 ZBTB48 CTDP1 TMSB10 LSM11 ZDHHC17 OAT
XRCC6 SLC22A11 SLC9A6 C8orf44 GCNT2 RNF25 SMG7 ZNF529 NDUFS5 TXLNG CHID1 ZNF395 SH3BP5 WLS LCP2 SPARC HACE1 NUCB1 TNFAIP8 TBC1D5 KANK1 PILRB TTYH2 SLCO6A1 RIPPLY3
KCTD18 IGFBP2 KRTAP26-1 RLN1 ASB7 TESK2 PLA2G4C RPGRIP1L CLU GAN ESRRB TOMM34 HYI ZNF626 RASGRP3 CFAP221 ZNF346 TMEM135 IMPDH2 FDX1 LAMP5 CSRP2 CCNL1 FASTK NRSN2
SPEG TLR4 IFT80 DZIP1L DALRD3 PHLPP1 LRTM2 NCCRP1 ARSB RINT1 PRKAA1 SEMA3F DHRS3 SNX27 UBE2R2 ETS2 CD109 INPP5B STMN2 ING1 DNAJC25 ERLIN2 RPL27 HID1 ACTL8
PCDHB5 ZNF768 DCPS ZMAT2 ARID5B SLC41A1 RARRES2 SPATA32 DDX19B RCBTB2 IQCE NUTM1 TRIM28 DEFB119 CMTM6 GSK3A CGB3 SLFN5 GPRC6A KTN1 CXCR2 DDX42 CPOX MSANTD4 SCAF8
MAGEA1 PRCP KDM4B H3-3A SLC25A17 HS2ST1 ZNF134 NPPA SLC22A2 RELL1 PARP11 WDR75 CPEB3 SNTA1 PGR WDSUB1 BRIX1 POLR2M IGBP1 TMEM68 ATP5PO DDX41 CYTH2 SHC1 GTPBP2
DUSP3 STK40 SLC35C1 OCIAD2 MBD5 KANK4 ACKR3 COA6 SASH3 PAXBP1 TCAF1 GSTZ1 TRAF6 RIPOR1 ALDH16A1 PMAIP1 ZNF8 ERGIC3 CAP1 SMIM20 MAP7D3 TAFA1 CTCFL OGFR SUZ12
GPRC5D DLX5 MBD1 ADGRA2 COA1 ZC3H15 PSPC1 TJP1 FCHO2 GAB1 CYP39A1 PANK4 ZNF706 SMIM2 MTX1 ISCA1 EBPL HYDIN MPLKIP TGFB3 PACSIN3 MTUS1 SNW1 ZBTB21 HPS3
KIF3B TLE3 SPAG7 SPATA21 CHMP3 CAPZB NAPRT COTL1 SMU1 ZNF586 LRAT RAB11FIP5 CREBZF DAZ4 ARHGAP42 SDR9C7 APH1B RNF115 NDRG1 POC1A TMEM132B H0YN99_HUMAN MTCH2 PRIMPOL CUL5
OSGIN2 CDY1 ZNF705B HSPA9 DDB2 RABEP2 NOP14 ZDHHC21 NUP37 FAM162A MYO1C FAM114A1 MRPL20 CRB3 GANC F8 CDCA3 CNKSR1 INO80B PGS1 RYR3 BRCA1 CACYBP MBD4 WDFY3
SERPINB6 CLK4 AAAS CEP19 MIS18BP1 SPATA31E1 SLC19A1 VTN SKAP2 RUVBL1 SPRING1 IGFBP4 PROCA1 MTIF3 NUDT21 CSF1R SCPEP1 KDM5A ZNF724 CLPTM1L ZNF76 LFNG TMEM52B IRF9 ABHD17B
TIMM8B TAF2 SFN HBG2 PDE1A ZNF462 COMMD5 SLC25A4 NEDD4 P4HTM PDE8B DR1 CDCA8 MLLT6 SSPN CSTF2 CXXC1 MAP10 CYP1A1 GPR135 LYPLA2 OR52I2 HLF NXF3 NCAM1
ELP5 UBA2 TM7SF2 SUCNR1 CRY2 PCDHA8 ZNF599 AMD1 EFCAB12 TMEM14A POMT1 CAV2 CC2D2A OTUD5 UBE3C SLC24A5 WNT1 PCID2 MT-CO2 PHF19 SMC1B SLC23A2 PXN ARSA CUL4B
QRICH1 USP7 HDAC11 CPSF6 PDLIM5 MRPL45 GMCL1 TRIM56 TES BZW2 ABCE1 MSRB3 COPE FXYD2 GBF1 C18orf54 NMRK1 DRC9 ANO1 WWTR1 MPP1 MMP1 PLD2 LGALS9 CDK13
GDF7 COLGALT1 BCKDHB IL12RB1 RGS2 ANXA5 AP2A2 ZDHHC9 ILRUN TMEM192 SNRPB2 PIP4P1 TRAPPC6B CAB39L SLC22A16 ARHGAP20 ZNF30 ZNF668 EXOC1 ARPC1A PLAT POU2F3 CCND3 NUSAP1 SGO1
SPANXA2 EPPIN-WFDC6 DNAH5 SPTAN1 ZNF282 CRIP1 ATPAF2 TNS3 FNDC3B B3GAT3 SLC2A4RG ARMCX3 LGALS13 FBLN7 VTA1 RLIG1 FLYWCH2 ZBED1 OR8B8 HPX OR51E2 TNNI1 CPSF7 DGKH TEK
MAIP1 ZNF215 ANKRD6 NARF SOX10 TMEM39A CERS3 ST6GAL2 SLC30A9 TOP3A MPZL1 ATP1A2 ELOB PARP14 SCFD2 DLGAP2 RHBDL2 STARD13 TMEM67 TTBK2 MAT2B PRR13 TTLL9 RNF19A FBXO25
ANP32A VGLL4 WARS2 ZBBX SLC25A10 MTNAP1 NPR3 DNAJC27 NDUFB4 DUS4L HSPA12B KLK11 NCOA6 GEMIN7 AFF2 ZBTB10 CXCL9 TLCD1 SLC2A8 PPP6R2 CDK5R1 EIF3J GFI1 TLCD3B DPY19L1
MAN1B1 VPS26B XKRX B3GALNT2 ETV2 TNKS2 HLCS SFMBT1 HS3ST5 DPYSL2 EIF6 DCUN1D4 COX4I1 RPL36A HNRNPUL1 PITX2 GSDMD TXNDC16 ARSF SLC52A2 MTARC2 SELE ARPC5L DNLZ CPT2
IFNGR1 SMG5 ANKRD12 KYAT1 C1orf159 BCL6B INTS4 DCXR PGRMC2 RPS5 CTAG2 TM4SF18 FXYD3 ADAD2 ACER2 R3HCC1L RBBP8NL FIBP ZXDC OVOL1 ZNF169 UNC50 PCDH20 UCP2 ZNF219
DCUN1D3 TCF12 PPA2 MRPL30 TRIM24 CCDC9B AK7 TBC1D13 PREPL DDX43 POLR2I KISS1 TMEM208 PRPF40A MAN1A2 KLF17 HGSNAT RPS6 RPN1 BFSP1 RNF113B CA12 ADM2 OR10S1 SPIN4
PAFAH1B2 ADH1B NAIP DENND1B TMUB1 LRRC45 EMILIN1 LEPROTL1 MCM4 SAMD4B MMS19 RAB30 MBOAT1 CCNA1 PHACTR3 TRMT1 RAB2B TADA2B CRISP2 COX20 ZNF35 RABEPK EIF2AK4 FBXW7 SACK1H
KLC4 APLP1 CDADC1 RAD54L2 MAP4K4 NR3C2 ATXN10 GLIPR2 FAM171B TRIM42 EPG5 COLEC12 SIRT2 ABCC8 CCND2 MCM5 ANAPC11 PHF13 SLFN13 LRIT1 GLT8D1 AAMDC BAHD1 ACVR2A TNP1
THSD4 KLHL25 MAT2A CENPC RFX1 RNF169 KCTD12 DEFB123 FAM9C ROBO4 SDCBP IKZF2 GINM1 AP4S1 FLI1 CMTM2 TRIM69 TAAR1 SLC16A11 CCDC181 SEMA3D ANAPC15 GART PPP2R3C EIF4A3
DOCK4 GFAP RBMY1A1 BTN1A1 PIWIL4 ADCY5 ZNF224 GARIN2 VKORC1 NCAPD3 TSPO LEMD3 PABPC3 KRT7 CPLANE1 ORAI3 HNRNPA0 SETDB1 GPR137B HPSE2 GTF2A1L FAM120A NEDD1 DCAF6 ZNF467
TAMALIN PLAGL2 ZNF816 AP3M1 SLC36A1 SLC12A3 ATF4 OPA3 TCTN2 SRRM2 CILP TIGD4 NOL10 SBF2 LAMTOR3 SPIN1 MDK RAB11FIP4 DOK7 UNG PRELID3B PRODH PSME3IP1 CCDC97 CCDC120
NOP2 TMEM106B OLA1 PPP3R2 FNDC7 SMARCAL1 CNBP RPRM HOXC10 INPP5A H2BC10 LIMA1 PELP1 PAWR METRN DNAH11 P3H3 CALM2 GPATCH4 EPHA1 AP2S1 HTR7 ZNF443 ZCCHC8 RNF168
ZNF106 C5orf15 CATSPERZ TKFC TAF6 NDOR1 CDK2AP1 AACS SPMAP2 TMEM260 ODAD2 GRPR TYMS IL17RE TMEM165 EMCN PGAP1 APOL2 TUBA3C IDO1 AQP1 PLA2G15 TSEN2 EPHA10 OR51S1
NANOGNB CASP4 RPS12 TMED5 COQ3 MEF2D TRIM3 ROBO2 SLIRP PEMT TMEM18 ELAVL2 POLR3A DDR2 CRYZ ZUP1 EIF4G1 DLK1 FBXO4 PLCB2 REN EXOSC2 HEBP1 PPP2R5E AKAP8
MFF E4F1 NXN TLL2 GTPBP4 ARL8A SLC4A3 DNAL4 KIAA2013 THOC3 TFB2M HSD17B3 OR13A1 EHD2 MMADHC NAA15 PTPN3 TTLL7 SLC66A3 CD69 KIFC3 SLC46A3 HTR2C PDIK1L STK17A
APOL3 AKAP13 SERBP1 ATP6V0A1 RAD9A KMT5C TRIM45 ENOSF1 SPR DIO2 VCP FGD4 DNAJC10 LOXL2 BRAP TNFSF10 SPCS1 CHD5 RPL37A TRIAP1 IVD ACSL1 SPINT4 ARL8B ACVR1
CCDC22 CNPY4 SMPD4 CERS2 BCAP29 GSDMC HOGA1 CBX2 MSRA RANBP6 C1GALT1C1 JRKL METAP1 RNF34 RAB5C SDCCAG8 CXCL5 CCDC59 SEMA4A RAP1GAP2 ZDHHC24 ISG15 RDH12 DGCR2 UBN1
ZNF711 ZNF480 ABHD1 ALAS2 BDKRB2 RGS11 SLC24A4 TMEM59 PLEKHO1 HACL2 SMIM12 MRRF ZFAND2B ANKIB1 OR4C13 OR5B2 CYLD AIG1 RTL10 GASK1A A2ML1 PFKP TVP23B SNIP1 TTC23L
IZUMO4 TMPPE SULF1 HM13 GSTM3 EXD2 ZNF273 FLYWCH1 SLC28A1 MARVELD1 AMHR2 CCDC47 DCAF11 NEIL2 STARD3NL CEBPG POLR1B GMPPB RPL7A GATA3 TRPM7 RALY PNPLA6 GOLGA8G RFX4
DHX9 LCA5 PSG6 SOX6 POLR2C ZNF730 MICOS10 GP1BA CXCR3 CCNI FAM120B TRA2A TXLNA NDUFV3 KMT5A PSME3 MRPL44 MMP23B MRPL37 INTS3 TLE1 ADH7 GLIPR1L2 SNN MICU1
ELOVL2 FOXRED2 HMGB4 MYNN HAVCR1 CD63 SLC40A1 ARL13A KCNQ5 KLHDC2 RANGRF MED14 STAM2 LIG3 DNMT3A TEDDM1 TOR3A VPS72 ARRB1 TMA16 VSIG10 FKBP10 HECTD3 STRAP OR13C5
SPRR1B MFAP3L SEC63 HNRNPM SRSF10 DDI1 ZBTB20 TEX28P2 NFATC2IP PIP NABP1 PUF60 ZNF551 AADACL2 RAD21 EML6 TEF CNOT12 TMEM74B CAPZA1 CUL1 CSTB NBPF12 RBMY1D IGFBP3
LRP8 LNPEP ACTB FRMD4B TRIB3 UBE2G1 BMAL2 PNO1 MT-ND5 SAXO1 CCRL2 EGR2 RTTN QPRT HELLS TRPT1 PEX7 ISY1 POLI SLC17A1 IFI27L2 ARIH2OS KANSL3 ZNF566 ZKSCAN2
ARL2BP ZC3HC1 IQUB IGFBP6 ARL4D IRF1 FCGR2B KLC2 TNFRSF8 PLVAP UCN2 DHX33 ACOXL CAPN6 KANK2 SEMG2 PCSK4 SSNA1 BBS5 ZSCAN29 AHR IFT22 TAOK3 PSMD8 ZNRF1
SEC23A AGK ZNF302 PKHD1 CD33 MAP2K5 PIP4P2 RAD54B HTRA3 KDM3A PRKAG1 MGAT4B BTN3A2 CMTM7 ERN1 PFKFB3 H6PD PRDM10 IFI6 OLR1 FRS3 CHMP2B EGFR STIL OSR2
NPHP3 MRPL23 TMBIM1 ERAL1 PRDM14 ZFR LGALSL ZNF614 CHST14 REEP3 RPP30 TNNT2 TFAP2A ZNF679 LIMS3 H2AC25 MYLK KAT2A TBC1D20 AMPD3 NSUN2 ATP1A1 CCSAP FGF3 DKKL1
PTCHD1 SLBP YIPF5 DHCR7 LYZL6 ATP6AP2 TMEM26 ADAM20 TDRD10 ZNF184 FUCA1 DIS3L2 OR56A4 ABL2 CDY1B ATL1 PLRG1 NDP DEFB126 NCBP2 BBS2 RANBP9 GYG1 PTGDS FSTL3
ZNF92 AMY2B DDX1 PLAAT2 FAM24B PARM1 TXNIP POMGNT1 POC1B CLPP TBCA WDR35 ITPRIPL1 DYNLRB1 HSPA6 PROK1 CRHBP AFF1 CELSR1 PSMC1 CTPS1 DPH6 SLC36A3 PSMB5 TRIM51
TRPM8 PNN COL14A1 VIPR1 SIK3 INSL6 RABL2A DOCK8 BNIP1 SYNJ2 DEFB4B FASTKD1 FAM209B LDLRAD3 FADS1 COL4A3 BOLL SMARCA1 CHCHD3 CSDE1 THTPA PHF20L1 TMEM175 E9PME8_HUMAN GDF6
ARHGEF15 SLC66A1 TMEM182 SLPI COL4A2 LAMB4 PQBP1 TULP2 PRAC1 EGFLAM KDELR1 CELA3B UBE2J2 UBL3 RPS24 RPRD1A CFAP43 CTPS2 WBP11 PHLDB2 CLDN7 LRP6 RIPOR2 ADARB1 DYRK2
GCA SMURF1 ERMARD SPATA4 DSC2 MEIS1 HEY2 STRIP1 HOMEZ ADAM30 PIGL ST3GAL1 RPL10L OSTF1 RNF187 RCAN3 MAD1L1 P2RX1 UBL5 GPAT4 HSP90AB1 DOK5 KLF11 FAM187B PDIA3
IFT74 GPN3 ABCC10 RNPS1 PLEKHM3 TRIM34 INF2 PGAP3 ARHGEF12 MED22 LANCL2 NID2 LAMC2 IGSF10 AK9 PMEL PUS7L ZDHHC4 SMCP RNF126 MFAP4 ZFX MPPED2 PCSK1N CCNO
ZNF821 CCDC126 CFAP46 DNM2 CENPB CRYBG3 H2BC4 ATG4C ZBTB46 PRG2 NSA2 BBOX1 DNAAF19 ZNF83 HAUS6 ZMYND8 SLC35A5 SCIN RUVBL2 SRPRA TPM1 GDF5 IFT54 GTF2H2C FXR2
PTK2B DNASE1 CMC2 CENPP STX7 DPY30 VPS4A PAIP2 IDO2 ZNF84 REC114 NBPF20 ENTPD1 PHYKPL POMT2 ARHGAP44 UBE2Q2 NUDT10 HVCN1 VWA1 RPL23 EVC2 PUM1 TBC1D15 GPI
BUB1B PTGER2 EAPP NOL7 ZNF430 CXorf66 FAM169A ATG10 SLC26A6 LGALS8 FOXM1 MRPL42 C1orf198 FBXL3 C11orf87 FAU ZFPM2 UBR2 DNAAF6 PPP5C ZNFX1 ABHD17A NAALADL2 KEL TMED3
MTMR14 CYTH3 ZNF567 NFS1 PCSK2 FGD6 HSD3B7 OTOA ZBTB47 CHMP4C FER1L6 GCM1 ARF3 GSTM1 GCNT1 ABHD12B ZNF677 CDK9 PGAM5 COPB1 DYNLRB2 SOX13 EIF3C FGFR1 PACRG
AHNAK RARG SMIM15 MSL3 BMPR2 NMB GLP1R THBS1 ZNF738 CBFA2T2 PIH1D2 PPP2R1B DMRT3 RPL30 ATP5F1A SNUPN PSG2 ZNF205 HMCES FBXL5 TTF1 TGM3 CAMSAP2 IFITM1 RGS7
TMEM158 NDUFA12 RAB27A CES1 TNFSF13 TSPYL5 STX11 CYP4F12 SLC25A6 PRMT2IP TSPAN3 SEC14L1 PAICS TPMT DLX3 ORC6 CBR1 ITPRID2 SLC39A5 CETN2 RPA1 HOXD4 MGP GFPT2 PARP6
EWSR1 PTGER3 RPLP2 SYT8 CLEC10A DCLRE1B HBP1 AHCYL2 THOC6 CDC42 NIPBL CHMP5 SLCO2A1 DYRK4 TMEM216 DMRTA1 CYP19A1 GOLGA7 ELMOD1 NPY1R CDCA7 DUSP15 MTG1 TYW2 GULP1
KCNIP2 C14orf93 LRRC37B HENMT1 COL7A1 HDAC6 TMEM64 SUPT20H CFL1 FNIP2 NOSTRIN IL10RB TIPIN ETV6 ADD1 PKIB PGM2L1 MON1B BTBD1 TMCC1 CCP110 LMBR1L PPFIA4 USP6NL UTP25
NOL11 CLIC4 NID1 SON ZNF7 ELAPOR1 RSL24D1 MAPK14 VRTN NOS3 CAPRIN2 RAB4B SLC44A5 HSFY1 STXBP3 ITGB8 CELA3A HSPB7 ATG12 TRAM1 SMS PLSCR2 FBXO6 HOXA1 DEPDC5
GNGT1 MTFMT NR4A2 CARD19 DAZAP1 CREB1 MKRN1 RIOK2 CHURC1-FNTB AADACL3 NSUN7 TMEM144 SMPDL3A LPCAT3 RAD51 RBM12 ORMDL3 H4C13 PRSS37 PTK7 CYP7A1 CST9L SDHA GALNT7 ZDHHC1
CIP2A OR2M3 RNASEK STIM1 USP31 KIF15 RPL10 ZNF823 SLC17A9 HK1 KATNAL2 ATP5PF ZNF10 FRK PPIP5K2 SYNPO TCIM AHCTF1 LPAR3 NFKBID USP25 CREBRF ZNF347 DNAJA4 SPATA16
ASCC1 COQ10A ZNF549 FBXL19 LYG1 VCPKMT NDUFB7 TRIM41 ZNF667 CALM3 PIK3C2G TP53I11 TP53BP1 H4C9 PLPP3 CARD8 AQP2 CMPK2 SLC60A2 YME1L1 TRIM25 ACAD9 RPL7 EIF4G3 LPCAT4
FAM76A LYAR STAT6 HTRA2 KLHL27 CCDC90B BCL2A1 MPI ZNF638 UQCR10 RNF6 RNF13 KNTC1 ZNF610 RNF4 GOLPH3L FPGS PKDREJ MRPL13 H4C4 SLC3A1 CTSV CREB3L2 POLR1A SART3
SPAG9 FBXL7 RBMY1J GPX5 WSB2 EMC4 ENTPD6 RDH11 SLC2A11 SPOCD1 DNAI2 POM121 CENPO MMP28 PDIA6 OSBP THOC1 ETV1 SLC47A2 PJA1 IPO13 TAF1A TPM4 PHRF1 LRRC46
LGI4 TEX101 ZCCHC17 ELOVL7 PPP2R2C LYZL1 CALCOCO1 LARP7 EIF4E2 LINC02903 KRI1 UBE2H CWF19L1 DNAJC11 DIPK1C FEZ2 RPTOR GRAMD1C ZPBP2 CCDC25 LAMA2 KLC1 GNPDA2 PARVA ME2
HSPE1 CENPA TUBG2 TSC22D1 MTX2 MYH14 RPL36AL ISY1-RAB43 TAF5 NR2F1 C1QTNF9B COQ7 TMEM167A SIGLEC6 IL16 TTLL3 C2orf69 ATP4A SPATA31H1 RSPO3 PRPF19 SPRY4 TM2D3 COL18A1 SLCO1B1
GPN1 WASF2 HMGB2 RPL3 PDE3A GOT1L1 UBE2B F5 SNRNP48 GLYATL1 SEL1L2 DNMBP DSCC1 PPA1 PAQR3 PGM3 GPR160 WDR33 RPL12 MUC4 GUCA2A SLC2A6 TRIM17 RBM33 SLC25A37
HAUS7 COX4I2 NECTIN3 COA8 SBNO2 UGDH SPON2 RNF111 CXCR1 PROKR2 MYO1D RHBDD1 NCAPD2 SENP8 AK4 SESN2 UBASH3A XPOT RAF1 MRPS11 DISP1 ST7 ATP5MG ECHDC1 PFDN5
B5MC82_HUMAN CCDC80 IL17RB RPL15 HACL1 OR4M1 SOD2 AMPD2 NFKBIA ERI1 SLC25A1 MYO9A SAMD1 TAB3 BEX3 TAF15 ACSM2A BRME1 SEPTIN14 LMNTD1 CSE1L IGDCC3 NVL BRSK1 TDRD12
EDDM3B PELI2 UBE2K PKP2 HMOX1 PCMTD1 FAM50A EGF SETDB2 STC1 CYB5R2 ELAPOR2 SLC7A5 FAM209A CFH ADGRF5 BMP1 DOP1B SNCA CTNNA1 FAT2 SCN3A DACT2 SLC44A2 RPL27A
WNK4 NCOA2 TBX21 NLRC4 EFHC1 CMA1 FXYD4 TMEM200B JUNB SULT1A1 TMEM237 ZNF646 ELP4 AVPR2 ZNF574 SORBS3 CAMSAP3 NCKIPSD PTCHD3 NSD3 CLEC4M TUBGCP6 ACRV1 FEM1A TMEM33
PLEKHA4 STARD3 DYNC2LI1 VEGFA TBATA B4GALT2 CELF1 CTSH FBH1 EDDM3A AHSG MROH7 DSG4 OTOGL DPP8 NCK2 LIG1 KIAA0586 MKNK1 DACT1 ZNF487 MGAT1 WDR47 ADAM32 CHAT
NRROS SPSB2 SULT2B1 CA4 NAAA DIDO1 NAF1 FPGT SUCLG2 IL6R MAGED2 TEKT5 HERPUD1 ADGRE5 LIMS2 DACH1 SPINT1 DUSP19 WDR5 YY1AP1 PCCB ZBTB37 MAX STX16 GANAB
OPRK1 DST RNF133 CLIP3 MCRS1 CYP27A1 TTC8 OR5L2 KRT33B FLT1 C1QL1 HYPK KHDRBS3 SH2D3C SGPL1 BRI3 ADRB1 BCL2L15 CYB5D1 PLAC8 RPUSD4 LBX1 CENPL TMEM70 IQGAP1
RAB29 KRT16 NANOGP1 RNASEH2B AGMAT ARHGEF6 DHX38 ADRA1A USP46 HOXA11 PPARD SMPD1 RRN3 PRNT ORAI1 RPL39L LMAN2L HK2 TRERF1 SLC25A27 DNAH6 ZNF655 COL9A1 DENND6A SUGP2
KHDC3L NOC2L CLIC3 CLDN10 PTK6 ZFYVE26 D2HGDH ABCF2 INCA1 NEMP1 UPF2 HSD3B1 SHPK H2BC7 COG4 NUP58 ZNF639 VPS35 SH2D4A SPACA5B PLEKHM2 MRTFB BACE2 TEKT1 PNMT
CMTM1 UBE2W CSN3 CHDH JUN SLC41A3 PTPRO OR7C1 MORC2 MT-ND6 UNC119 SLC35G1 H4C8 CEP57L1 UNC5B TGIF2LY CCNL2 SPN SERPINE2 CXCL12 SLC29A3 ZNF654 ANXA1 NR6A1 EHBP1
ADAT1 ODF1 SUMO3 PLAA ZBTB6 MTHFD1L CCL11 KIF24 ZNF449 TEX15 FXYD1 GPRASP2 TNFRSF10D TTC1 SCAMP3 SOSTDC1 SPINK2 CDCP1 TSEN34 ENPP2 CDK11B DENND3 SLC22A8 TBC1D19 HINT1
GNB4 CRK EPHB1 BOLA2B TCTN1 TRMT112 KANSL2 CBY2 ANGPTL4 TBC1D4 LSM14A ACSS1 MIGA1 RAB27B RCE1 NTF4 CATSPERG DIPK2A TOMM20 ACP6 WNT7B ASPA CAPS2 PGRMC1 UNC13B
ATPSCKMT DPEP3 SLC25A5 ASPSCR1 GRB7 CENPU ICAM4 TXNDC17 HOXB2 PRPS1L1 ACSL6 CD9 TTLL4 GCNA CPVL TOMM5 GAD1 HOXA5 SMC4 NME4 KDM1A ADGRG2 ANKRD13B RAPGEF3 CKAP5
NMNAT1 CCNB1IP1 SMAD4 CELA2A DCTD HASPIN PCP2 COL1A2 KIF2A BTN3A3 SRRT CNIH4 DYM CDK12 PLEKHA5 AMACR PSMD13 CA2 HCFC1 NDUFAF1 EPDR1 OR1J4 NGDN HSP90AA1 CLCN7
S100A16 ZNF433 GPHN CNTN3 APEX1 PLD3 FUT7 PGM1 PEX2 ZBED5 WASHC4 SGSH POLR2A CCDC39 NENF LEMD1 AAGAB ANKRD49 ORMDL2 POLR2J SLC7A13 HMGCL PCBP2 ALDOA SLC7A9
MARCHF5 PKM FLII ZNF77 CHAMP1 XIRP2 PARVG SACM1L NPFF YAP1 TMEM185A SLC9A1 HMGN4 ABT1 CNOT8 HSPB9 ASPG SPAG1 SH3RF1 CXCL10 STAC2 PTTG1 FTL BCL2L10 SHBG
C6orf120 SCRN2 TNFRSF12A FOXJ1 OR5A1 THPO SLC13A2 NRIP1 ESAM CNKSR2 GJC1 SOX30 KNL1 AFG2B SLC1A6 PKN1 ABCA5 MCCC1 GUSB VIPAS39 ARHGAP17 INSC OR2A5 FABP1 WDFY2
MIA2 CEBPB SNAI1 SHMT2 GIGYF2 TMEM71 SDF2L1 PLAAT3 SLAMF1 CXCL1 NOL3 TNPO3 CCM2 CNBD2 LAMTOR2 TBC1D9B DCBLD2 S100Z LRRFIP2 LMF1 ACOT13 TDP2 AFF4 RBM27 CNOT2
HNRNPAB SCYL3 CTRC ZNF705A SBNO1 CNOT1 NDUFB5 GGN DYNC1LI2 FERRY3 MLPH HOXA7 DNAH3 SPDL1 CFAP54 TBC1D16 L2HGDH CCAR2 SH2D6 CLDN8 DHRS11 GCGR ITGB3BP CLDN19 AKR1D1
GRTP1 NMI SCNN1G TTC17 CMAS DEFB124 UNC93A MNX1 MYO1A ACAD11 MAP3K2 SOFU1 RFC3 LRRC47 SUN1 PRPF8 GEMIN6 AGFG2 COPS6 SCARF2 CORO1A PDCD6IP ILF3 DENND6B APAF1
ABRAXAS2 NIPAL3 ANKLE2 MACROH2A1 XIAP MAGED1 TCEAL4 RAB11FIP3 GAPDHS IRAG2 GMEB2 TDRD7 GCC2 GSG1 SYDE1 MFN1 ATG4D TXNRD2 MPST USP1 DIP2A NUGGC PAMR1 LY96 BRDT
KLK3 HKDC1 SERP1 ALS2CL ERLN SERPINA3 PLBD1 CAPN2 USF1 PRSS23 RAB21 SPACA4 SASH1 EIF1B PZP ATP6AP1 SPMIP8 TSHZ3 PHF8 DHRS1 GTSE1 NUF2 IPO11 ZNF653 VAMP3
TUBB4A KCNH6 SRGAP1 ZFP36 PTPRE USP34 ECM1 PTGS2 H2BC13 FBXO7 CHMP4B RCAN1 PLA2G12A SPATC1 ZC3H11A NT5C3B DHPS RYK SEPTIN2 COL5A2 APC2 AANAT SEPSECS C11orf52 GNL2
RIN2 PEX19 GPAT3 SDR39U1 EIF5 HARS1 CYB5R4 BAGE5 UFM1 DRC7 RAP2B CCDC180 BUB3 AHSA1 EIF2B4 PKD2L2 MLF1 NHP2 NRN1 SNX18 DCST2 PTGFR ACO2 MYO7A CCND1
MON2 SLC17A5 RAB18 RALGAPA2 QSOX1 MAGI3 USP43 EXOC3L2 EML4 CNTN4 ZNF107 RRAD PITPNB PTPDC1 ISM2 MRM1 TRAPPC12 GNS SFI1 PHF7 OR6Q1 FBXO27 TPP1 AFAP1L1 RC3H1
MYO18A HEATR9 ORC2 GATB PSMD5 THOP1 SLCO2B1 CUL2 ZNF182 TBC1D22A SPHK1 CDH16 ALKBH2 SSH3 SEPHS1 CLP1 ITFG2 DGCR8 OR4M2 MT-ATP6 DEFB121 DPEP2 SLC10A6 METTL1 WNT2
TDRD3 APTX SLC1A4 SEC23B TYK2 ACTR6 ZNF683 EPN2 AMOTL2 KLF7 OR51E1 TRIM58 DPF2 RHOF JADE2 ALKBH4 FUT4 ZNF140 UNC93B1 CENPN RECQL FOLH1 FIGNL1 CSF1 GAL
LUC7L2 GLRX5 CCT5 COPS7B RAB4A RPS6KL1 PWWP3B SMARCD2 TCF15 AKR1E2 LRRC37A3 ANKRD46 ARHGEF5 THAP12 HCAR1 SH3GL1 SLC25A13 SLC12A6 DCST1 CCPG1 SDSL GM2A GAGE2D CLNS1A LDLRAD4
SHISA2 NXF1 PKD2L1 ATP6V0D2 APOBEC3G DKFZP686D09174.1-001 DEPDC1B SHTN1 RFFL GTF3C1 MCPH1 KCMF1 PLPP5 SSX2B POU4F1 TRPM4 HAUS1 HORMAD2 RFC1 CDKN1C PAQR7 OR2T2 TOR1A RBM22 H0YNI0_HUMAN
FSTL1 PLGRKT SOS1 DGAT2 USP12 PATL1 H3C11 SGMS1 SRP19 WDR72 NFATC3 FAXDC2 STAR PIP4K2A TCEAL1 HOXC11 OR9A2 MALT1 SYCE3 ARMC9 VAT1 PCM1 MTG2 CIMAP3 TP53BP2
DCDC1 RNF182 REST ORC5 HCCS INPP4A MTDH PLA1A DNPH1 HNRNPA1 SLIT3 PTGDR2 COL28A1 CTBS DNAAF1 CNTRL CPEB1 KHDC1 MYOF KLHL22 HSPB8 TWSG1 HDAC8 SIRPB1 LDHAL6B
SRSF6 ACVR1B TRAPPC11 MSI2 PLOD2 ZNF416 PLP1 TRMT10B THRB ANKRD26 OCRL RSPH1 MTFP1 CCDC184 IFIT3 EXO5 ZNF707 ZFHX4 NAP1L2 MCOLN1 TXNDC12 TMEM106A CAMKK2 PPP1R2 BOLA2
H4C14 SRSF3 PPP2R5C ITPKC TMEM177 M1AP SMAD2 HOOK2 ACTL7A GALNS UBA3 STOML1 RNF135 GAS6 H2AC1 J3QL51_HUMAN METTL16 CA7 GPAA1 SGCD PYURF RGS3 SIRT7 PROX2 GSN
TADA3 TMEM86B CMTM4 KCNJ16 ZDHHC16 SENP3 IRAG1 GIMAP2 SYNM CABIN1 ACE2 DCT LAD1 MCM7 BTBD9 ARRDC3 RFX2 TYW3 STXBP2 NT5C1B MEF2A SUFU PICALM DPY19L4 OGFRL1
ADHFE1 TSLP PPP4R3B PAIP1 HSPBAP1 RAPGEF4 DNALI1 RLN2 TRPV6 ALDH8A1 TEKT4 STRIP2 TRIP6 MUC15 OSBPL8 CEBPD LTF DDX20 RYR2 CLIC5 LRRC19 NT5E ZBTB26 SLC38A1 FRAT1
HFM1 PKHD1L1 TK2 KLK2 VIT SLC25A32 ADGRG1 HAAO XPNPEP3 SAYSD1 DEFB107B NME5 MBD3 CLEC3A NBPF3 AGBL1 COL6A3 ALKBH6 MS4A6E OGN KLK7 BIN2 PCDHGA11 SMARCD3 PLAU
NOP53 SPATA9 MSL2 ERGIC2 RBM10 ADAMTS18 CTNS TMEM167B MRGPRF SCOC TARS1 XXYLT1 OSMR LRPPRC FAM161A RTL4 MSN ARHGEF28 PPP1R21 PASK PPP1CC KLHL14 SLC52A1 MED13L QTRT2
RAB3GAP2 ACSM3 CENPQ SLC6A16 ARFIP2 TRIM22 ZNF829 DENR CDC50CP ADNP2 SCARB1 H3C3 RAB7A RABL2B PTGES3 CDC123 RHOXF1 URI1 HSD11B2 STK31 NMNAT3 RAD17 PHKB PIR CCDC51
SLC34A1 FAM171A1 PARP2 EIF3G PAX8 KLF8 PPP1R3F ATP6V1A PARD6B UGT2B17 DDIAS GPD2 MTM1 RASSF7 ARL2 ELOVL6 H2BW1 C5AR2 SRSF1 EPPK1 GLIS2 SYTL1 DIRAS2 DPCD RNH1
SLC7A1 UHRF2 PXYLP1 SPAG11A ALCAM CLN3 KIF5B CAPN1 ZNF333 MRPL2 KLHL15 TJAP1 ATP5MK CSNK1A1 SERPINB9 BPTF CSF2RA MAPK7 PHTF2 OR10J5 P2RY6 NF1 CDK8 KLHDC3 B3GALT1
TTBK1 IL15 CMYA5 DCAF16 ENSA C11orf68 TFDP2 NDE1 ASXL3 PLK4 GRIK3 ZMYM2 SIRPA ATP7A ASAH1 FAM222B FBXO15 ZNF133 MOK PABPC4 NR2F2 PDP2 AGTRAP DNAJC24 RPL29
TRIM37 TMPRSS4 TRPM6 GPATCH2 MAP2K6 SLC25A36 RBM17 FBXO38 ZDHHC20 KATNAL1 SNRNP27 TCP10L ZNF513 ACLY EDN2 ESYT1 CSRP3 KDM4A USP42 ERCC2 MR1 SUSD6 RGPD5 ENAH VPS4B
SARDH PDCL ACYP2 LDHB TUBE1 RWDD3 ALG13 MFAP3 EFCAB13 CLN6 SCFD1 TEKT3 ZNF100 TRAPPC8 PNMA2 ZSCAN32 ASAP3 CSNK1D VDR ACBD5 SSB PPFIBP2 RO60 SERGEF ACOT7
DNTT EVA1A TUSC2 SLC38A7 CAPZA3 GTF2H3 STAT4 SLC6A2 SULT4A1 LYZL4 GPR183 LAPTM4B PM20D2 WARS1 CDK2 CRACR2B ZNF22 ESRP1 SYNE1 EMB IFT70A GTPBP10 KIF2C COG7 MCL1
MRTO4 IGF1R GSS KAT5 PHLDA2 NKIRAS1 TTC3 GPR20 SLC8A1 HES1 RBCK1 F11R STX2 MED10 COX6A1 OXCT1 ERP29 SRP68 EIF3K MESD ACMSD FBF1 SPATA13 SOHLH2 L3MBTL4
PLOD1 DHX32 USP22 NCAPG EGLN3 TPGS2 ANKRD9 AARS1 NEDD9 COPG1 ASPM VPS37A URGCP CLN5 ATP8B2 SPDYE3 DKFZP666M039.1-201 ATP6V0A2 TNS4 SLC6A18 TIMP3 SLC39A3 PCYOX1L KRTAP21-3 FGGY
TUT1 PUM2 LUC7L3 LSM3 PLEKHB2 SBF1 SPRED2 SFXN1 ENKUR CACHD1 DDAH1 MFAP2 ITGB3 MATR3 MED31 PDLIM7 ESYT3 CDS1 ACO1 B4DLE8_HUMAN CNRIP1 HIPK2 MS4A12 PHF1 DUSP18
NEU4 PPIL6 SH3BGRL STK38L CHD7 COL4A5 SULT1A4 P2RX5 PORCN RAP1B ZNF275 ZNF227 BCAS3 FRYL INSL4 SOS2 HSD11B1L RBM19 CPO CSTF1 HPS4 TTLL12 RHCG RBBP7 UBR3
ULK4 WWP2 HEG1 FFAR3 DEDD RGMA JAM3 FSTL5 SIGLECL1 PYGL EPHB4 FAM20A GBP1 ZNF564 CALHM5 SIAE CD84 HIF3A MRPL17 IGFBP7 SLC39A1 NEMF IZUMO1 MRM3 CLCNKA
RMDN2 TBX6 FAM151A NAA40 RUFY3 IGFN1 HDHD2 PSMB7 H2AC12 ZNF714 TRMT61A ZNF16 RHEB TAGLN SP7 ZNF436 MUC5AC EEF1B2 PAFAH1B1 MSH4 SLC33A1 PSMA6 ATF2 RNMT ODAPH
SNAP23 CYP2C9 VASH2 FBP1 ZSWIM8 SLC7A7 SEC14L2 GTF3C3 EFL1 NAGPA DQX1 APBB1 NUP98 PCK2 ARPP19 ATF7IP2 SCYL1 PRPF40B STK11IP RMI2 TMEM183A GINS4 SCTR FAM241B C2CD2
PCMTD2 S100A5 HECA IL1R1 IL22RA2 CANT1 FUT6 FAM111A SLC4A7 MATK ZNF3 DGKA IRF3 SLC20A2 MAGEH1 PTPMT1 HECTD4 ENPP1 ASB17 TBC1D32 PNCK DUSP10 GIMAP7 ATL3 NPY4R
TRAF2 C3orf38 NRDC SPINT2 H0YGG7_HUMAN UTP4 ELMO1 VGF LONRF1 LARP6 ZNF746 DDX56 RPLP0 CDR2 TMEM147 PAPSS1 NFXL1 NPM1 SPEM2 ARID3B AKAP14 NFRKB FAF1 RNPEP DEFB107A
TSC22D3 VAMP7 MUC5B WWP1 ARPP21 CAMTA2 IDE DYNLT3 GBA2 LOC440335 QKI YIPF6 EXOSC8 TMEM140 MXD3 NDUFS4 PGA5 MUM1 H4C6 ARL6 GUK1 VPS41 DDX24 ACAP2 ARFGAP1
INMT ZNF474 KDELR2 PDZK1IP1 DHRSX PRUNE1 PYROXD2 CEL EEF1AKMT3 DIS3L PARN KYNU PVR DEPP1 ZBTB32 SPAG17 ABI2 CSRP1 SOAT1 TP63 SPG7 ATP5IF1 ADORA3 MOB1A MRPL48
SERPINB8 ODC1 AQP3 ZNF322 LPL NBPF11 ZNF343 ASB8 ZNF12 ASTN2 ARL4A MAGT1 SAP130 PAPLN RCBTB1 NR1H2 NRGN XPO1 TSACC NICN1 RLIM RBM3 DDX18 REXO4 PARK7
HIPK4 NCAM2 PTBP1 TPGS1 KCNK1 CYP4A22 ZNF432 EMC10 C1orf56 EQTN R3HDM1 SGF29 LZTS2 EGR1 PAFAH2 ERCC8 BTBD7 EEF2 GSK3B GMFB IFT172 FAM13B SNRPG SF1 SENP6
